# chr3 6488234 6516290

Organism: Arabidopsis thaliana
Source: miEAA, miRBase Cluster precursor

microRNAs (2):
ath-MIR418, ath-MIR868
